Relations of Homo sapiens HLA-C in MSigDB transcription factor motif sets, through Pathway Commons

HLA-C has its expression controlled by IRF1; STAT1; STAT2.